Disease: Aicardi-Goutieres syndrome
Species: Xenopus laevis
Database: Alliance of Genome Resources disease annotations
Description: A syndrome that is a genetically heterogeneous encephalopathy characterized in its most severe form by cerebral atrophy, leukodystrophy, intracranial calcifications, chronic cerebrospinal fluid lymphocytosis, increased CSF alpha-interferon, and negative serologic investigations for common prenatal infections.
Identifier: DOID:0050629
Synonyms: AGS; Cree encephalitis; encephalopathy with basal ganglia calcification; familial infantile encephalopathy with intracranial calcification and chronic cerebrospinal fluid lymphocytosis; pseudotoxoplasmosis syndrome
Parent terms: is a autosomal genetic disease; is a basal ganglia calcification; is a syndrome; is a autoimmune disease of the nervous system; is a Nervous System Malformations
Evidence codes: IEA electronic annotation

Associated genes (8):
- lsm11.S (LSM11, U7 small nuclear RNA associated S homeolog): implicated via orthology, IEA based on LSM11 (Hsa)
- rnaseh2c.L (ribonuclease H2 subunit C L homeolog): implicated via orthology, IEA based on RNASEH2C (Hsa)
- samhd1.S (SAM domain and HD domain 1 S homeolog): implicated via orthology, IEA based on SAMHD1 (Hsa)
- rnaseh2b.L (ribonuclease H2 subunit B L homeolog): implicated via orthology, IEA based on RNASEH2B (Hsa)
- adar.S (adenosine deaminase, RNA-specific S homeolog): implicated via orthology, IEA based on ADAR (Hsa)
- rnaseh2a.L (ribonuclease H2 subunit A L homeolog): implicated via orthology, IEA based on RNASEH2A (Hsa)
- ifih1.L (interferon induced, with helicase C domain 1 L homeolog): implicated via orthology, IEA based on IFIH1 (Hsa)
- samhd1.L (SAM domain and HD domain 1 L homeolog): implicated via orthology, IEA based on SAMHD1 (Hsa)
